Hyperesthesia
Rattus norvegicus, Rat Genome Database disease ontology annotations

Increased sensitivity to cutaneous stimulation due to a diminished threshold or an increased response to stimuli.

Identifier: DOID:9007251
Synonyms: hyperesthesias; Hyperesthetic Sensation; Hyperesthetic Sensations; Oxyesthesia; Oxyesthesias; Tactile Hyperesthesia
Parent terms: is a Somatosensory Disorders
Evidence codes: ISO sequence orthology

Genes annotated directly (1):
- Kng1 (kininogen 1): ISO from CTD PMID:8190269
